# ZNF763 (zinc finger protein 763)

Organism: Homo sapiens
Source: ChEA3 tissue library, osteoblast
Content: genes co-expressed with the factor in samples of this tissue

Co-expressed genes (300):
CAPRIN2, ZNF528, TTC13, ZNF18, ASAP2, PDCD6IP, OGT, FKBP9, ZNF248, PKD2, ITGAV, GLT8D1, KIAA0753, ZNF607, ZNF229, EXD2, TRAPPC11, ZDHHC21, KLC1, SLC35B3, ZNF841, SIPA1L1, ACAD11, CLIC4, ZNF449,
COG3, RP11-295P9.13, ZNF287, NAPEPLD, STK38, ATRN, ZNF439, GON4L, ZNF224, LMO7, ITFG1, ZNF12, ADAM10, ZMYM6, MON2, RELCH, PTPRM, GLS, OGA, CDC16, NPHP3, FNDC3B, LONP2, FCHSD2, AGA,
GPBP1L1, VEZT, BRAF, PHKB, CLCC1, POGLUT1, PPIEL, ZNF135, ATP6AP2, ADAM9, TMEM260, IL13RA1, ZNF577, EXT2, ZNF700, DCAF5, MAP4K5, ZFP28, ZNF605, BCLAF3, GOLGA8B, PCDHGB3, SGMS2, EIF2AK3, TEP1,
VPS13A, CCDC80, MEF2A, PAFAH2, CPD, AC008746.5, UGGT2, RP11-927P21.5, UHRF2, GOLM2, CCNT2, PLAGL1, ZNF44, ZDHHC17, ZFC3H1, NRBP2, FHIP2A, RAB3GAP1, ZNF773, EVI5, PIGN, DMTF1, ZNF234, FBN1, KDM5B,
DOP1A, CHST15, ENTPD4, ZNF112, SPIN3, ZNF433, AC063976.7, GLG1, CTBS, PCDHGA7, HEG1, TMEM131, CYP2E1, KLHL27, SLC37A3, SEL1L, ZNF160, EOGT, EDEM3, FEM1B, ATP2C1, CPEB2, CMTR2, ZNF251, RAB2B,
PTPN21, RNF146, HHIPL1, DIPK1A, DOCK5, ZNF134, KIF3A, GATA6, TBC1D19, COPZ2, WDR11, KMT5B, NCSTN, DPYSL3, ADCY6, MICAL3, SKIL, SOS1, ZNF419, PTTG1IP, ATOSA, POLI, USO1, RIMKLB, ATP11B,
SEC31A, MED23, ROR1, RNF11, MFSD1, HEATR5B, RALGAPB, SERINC3, USP26, CTD-2623N2.3, ZNF441, RP4-631H13.6, MINDY3, CLTCL1, MTMR11, ZNF75D, ZNF329, RNF19A, ZNF761, OSBPL2, ZNF671, TTC14, SS18, NEK7, MYSM1,
SLC38A2, ZNF616, FBXO42, PPIP5K1, ZNF189, ENTPD5, TM9SF2, COG5, DAAM1, UBA5, B3GALNT1, SLC9A6, TAF1, ZNF615, EIF4G3, ANKIB1, DNAJC16, ANKRD42, ZNF404, ZKSCAN1, DNAJC10, ZNF662, ZNF41, LRP6, DCAF8,
CCDC186, RPL9P29, OSMR, RNPC3, USP48, GOLGB1, YAP1, FHIP1B, UBN2, ZBED5, LTBP1, ZFYVE28, NAP1L3, TMEM87B, NDFIP2, CNTNAP1, KIAA1755, BMPR2, RIC1, RNF170, ARID4B, RAB3GAP2, ZNF25, ZBTB11, TMEM87A,
RASSF9, ANKRD6, TMPRSS9, PPP1R12B, PDLIM5, RPS6KA3, BMS1P1, CMKLR2, AFTPH, RP11-419C5.2, ZNF816, RABGEF1, VPS26B, AP4E1, SAMD9L, SCARB2, GPR135, ZNF596, MET, KIAA0319L, TMEM254, ADAMTS10, PLGLB1, HCFC2, RPL23P2,
EBLN2, AC005517.3, TMEM167B, PDZK1, BRD10, DIXDC1, ADPRH, LRRC37A16P, PFN1P6, AC009963.3, ZKSCAN8, SH3YL1, ZSCAN30, CDC42BPB, GPR107, ZFP3, ATF6, TUBE1, MARF1, ARID4A, ZNF582, PPP1R21, ANKH, PIGG, CCDC146,
RBM5, DRC2, RP11-266K4.1, FNBP4, MMAA, GCKR, ZNF225, PPP4R1L, RP11-632K20.7, EP400P1, GPCPD1, PEAK1, RP11-420L9.2, PRSS23, FAM3C, VWA8, IL18BP, WDR26, RNF6, HEATR5A, ZMYM5, CEACAM19, ITSN2, KIAA1671, ZNF84
